Disease: Meckel syndrome 5
Species: Xenopus tropicalis
Database: Alliance of Genome Resources disease annotations
Description: A Meckel syndrome that has material basis in an autosomal recessive mutation of the RPGRIP1L gene on chromosome 16q12.2.
Identifier: DOID:0070119
Synonyms: Meckel-Gruber syndrome, type 5; Meckel syndrome type 5; MKS5
Parent terms: is a Meckel syndrome; is a polycystic kidney disease; is a Encephalocele
Evidence codes: IEA electronic annotation

Associated genes (1):
- rpgrip1l (RPGRIP1-like): implicated via orthology, IEA based on RPGRIP1L (Hsa)
